chorion-containing eggshell formation
Drosophila melanogaster, Gene Ontology annotations

The construction of a chorion-containing eggshell. An example of this is found in Drosophila melanogaster.

Identifier: GO:0007304
Parent terms: is a eggshell formation; part of follicle cell of egg chamber development
Child terms with annotated genes: vitelline membrane formation involved in chorion-containing eggshell formation (12); chorion-containing eggshell pattern formation (12)
Aspect: biological process
Evidence codes: HMP high-throughput mutant phenotype; IEA electronic annotation; IEP expression pattern; IGC genomic context; IMP mutant phenotype; TAS traceable author statement

Genes annotated directly (36):
- Cp7Fb (Chorion protein b at 7F): involved in, IEP PMID:24109603; IEP PMID:3091430; IGC PMID:3091430
- chif (chiffon): involved in, HMP PMID:1783295
- Cp38 (Chorion protein 38): involved in, IEP PMID:24109603; IMP PMID:30382186
- CG15721 (uncharacterized protein): involved in, IEP PMID:21637834
- CG32642 (uncharacterized protein): involved in, IEP PMID:21637834
- Vm26Ab (Vitelline membrane 26Ab): involved in, HMP PMID:1783295
- Pxt (Peroxinectin-like): involved in, IMP PMID:21637834
- CG13299 (uncharacterized protein): involved in, IEP PMID:21637834
- CG14187 (uncharacterized protein): involved in, IEP PMID:21637834
- Cp18 (Chorion protein 18): involved in, IEP PMID:24109603
- dec (defective chorion): involved in, IMP PMID:12648483; TAS PMID:7589807; IEA
- Cp16 (Chorion protein 16): involved in, IEP PMID:24109603
- Ilp8 (Insulin-like peptide 8): involved in, IEP PMID:21637834
- slmb (supernumerary limbs): involved in, IMP PMID:15857915
- Fs(2)Ket (Female sterile (2) Ketel): involved in, HMP PMID:1783295
- Cad99C (Cadherin 99C): involved in, IMP PMID:16260500
- dpp (decapentaplegic): involved in, IMP PMID:15857915
- fs(1)N (female sterile (1) Nasrat): involved in, IEP PMID:11959840; IMP PMID:2123163
- Muc12Ea (Mucin 12Ea): involved in, IEP PMID:21637834
- CG1077 (uncharacterized protein): involved in, IEP PMID:21637834
- Mur11Da (Mucin related 11Da): involved in, IEP PMID:21637834
- Cp7Fc (Chorion protein c at 7F): involved in, IEP PMID:24109603; IEP PMID:3091430; IGC PMID:3091430
- Cyp18a1 (Cytochrome P450 18a1): involved in, IMP PMID:21637834
- fs(1)M3 (female sterile (1) M3): involved in, IMP PMID:2123163
- fs(2)ltoPP43 (female sterile (2) ltoPP43): involved in, HMP PMID:1783295
- Cp36 (Chorion protein 36): involved in, IEP PMID:24109603
- dup (double parked): involved in, HMP PMID:1783295
- Cp19 (Chorion protein 19): involved in, IEP PMID:24109603
- CG4066 (uncharacterized protein): involved in, IEP PMID:21637834
- Cp15 (Chorion protein 15): involved in, IEP PMID:24109603
- capu (cappuccino): involved in, HMP PMID:1783295
- bun (bunched): involved in, IMP PMID:10648233
- spir (spire): involved in, HMP PMID:1783295
- Cp7Fa (Chorion protein a at 7F): involved in, IEP PMID:24109603; IEP PMID:3091430; IGC PMID:3091430
- CG12517 (uncharacterized protein): involved in, IEP PMID:21637834
- CG12716 (uncharacterized protein): involved in, IEP PMID:21637834

Further genes annotated to more specific terms (20):
- CG13998 (uncharacterized protein)
- clos (closca)
- Egfr (Epidermal growth factor receptor)
- emc (extra macrochaetae)
- grk (gurken)
- H15 (H15)
- hep (hemipterous)
- Lis-1 (Lissencephaly-1)
- mfr (misfire)
- mid (midline)
- mir-318 (mir-318 stem loop)
- polybromo (polybromo)
- psd (palisade)
- Ras85D (Ras oncogene at 85D)
- rhi (rhino)
- tor (torso)
- Vm26Aa (Vitelline membrane 26Aa)
- Vm26Ac (Vitelline membrane 26Aac)
- Vm32E (Vitelline membrane 32E)
- Vml (Vitelline membrane-like)
